Organism: Homo sapiens
Source: miEAA, miRPathDB GO Cellular component mature

microRNAs (1):
- hsa-miR-34a-5p

microRNA set: apoptosome
